# Granulocyte, Lung

Organism: Mus musculus
Source: CellMarker 2.0
Tissue: Lung
Condition: normal

Marker genes (5):
- Ccl2 (C-C motif chemokine ligand 2): reported as MCP-1; experiment (PMID 26676260)
- IFN-gamma: experiment (PMID 26676260)
- Il6 (interleukin 6): experiment (PMID 26676260)
- myeloperoxidase: experiment (PMID 26676260)
- Tnf (tumor necrosis factor): reported as TNF-alpha; experiment (PMID 26676260)

Cell Ontology: CL:0000094
Papers: An optimized, fast-to-perform mouse lung infection model with the human pathogen Chlamydia trachomatis for in vivo screening of antibiotics, vaccine candidates and modified host-pathogen interactions. Pathogens and disease 2015 (PMID 26676260)
